aralkylamine N-acetyltransferase activity
Gallus gallus, Gene Ontology annotations

Catalysis of the reaction: a 2-arylethylamine + acetyl-CoA = an N-acetyl-2-arylethylamine + CoA + H+.

Identifier: GO:0004059
Parent terms: is a N-acetyltransferase activity
Aspect: molecular function
Evidence codes: IBA biological aspect of ancestor; IDA direct assay; IEA electronic annotation; ISS sequence or structural similarity

Genes annotated directly (1):
- AANAT (aralkylamine N-acetyltransferase): enables, IDA (occurs in pineal body) PMID:16207298; IEA; ISS; IBA
